GO term: phosphatidylglycerol transfer activity
Species: Gallus gallus
Database: Gene Ontology annotations
Description: Directly binding to phosphatidylglycerol and delivering it either to an acceptor molecule or to a specific location.
Identifier: GO:0140339
Synonyms: phosphatidylglycerol carrier activity
Parent terms: is a phospholipid transfer activity
Aspect: molecular function
Evidence codes: IEA electronic annotation

Genes annotated directly (1):
- PLTP (phospholipid transfer protein): enables, IEA
